Organism: Mus musculus
Source: Gene Ontology annotations
Aspect: biological process
Evidence codes: ISO sequence orthology

Genes annotated directly (1):
- Cst3 (cystatin C): involved in, ISO

GO term: negative regulation of elastin catabolic process
Any process that decreases the rate, frequency or extent of elastin catabolism, the chemical reactions and pathways resulting in the breakdown of elastin.
Identifier: GO:0060311
Synonyms: down-regulation of elastin catabolic process; negative regulation of elastin breakdown; negative regulation of elastin catabolism; negative regulation of elastin degradation
Parent terms: is a negative regulation of protein catabolic process; is a regulation of elastin catabolic process; is a negative regulation of glycoprotein metabolic process
Regulates: negatively regulates elastin catabolic process
